Organism: Mus musculus
Source: MSigDB 2026.2.Mm, GO biological process

Members (17):
Spire2, Ilk, Cobl, Espn, Pls1, Arpc5, Actn1, Spire1, Bloc1s6, Dnm2, Fhod3, Lcp1, Parva, Carmil1, Pls3, Carmil2, Lims1

Gene list: GOBP_ACTIN_FILAMENT_NETWORK_FORMATION
actin filament network formation
Exact source: GO:0051639
